Gene list: peptidyl-threonine dephosphorylation
Species: Homo sapiens
Database: Harmonizome dataset GO Biological Process Annotations 2025
Description: The removal of phosphoric residues from peptidyl-O-phospho-L-threonine to form peptidyl-threonine. (Gene Ontology, GO_0035970)
Link: http://amigo.geneontology.org/amigo/term/GO:0035970
Set type: biological process
Association: gene-biological process associations from curated gene annotations
Measurement: association by literature curation

Genes (11):
- DUSP12 (dual specificity phosphatase 12)
- DUSP18 (dual specificity phosphatase 18)
- DUSP5 (dual specificity phosphatase 5)
- PLPP6 (phospholipid phosphatase 6)
- PPM1B (protein phosphatase, Mg2+/Mn2+ dependent 1B)
- PPM1D (protein phosphatase, Mg2+/Mn2+ dependent 1D)
- PPM1E (protein phosphatase, Mg2+/Mn2+ dependent 1E)
- PPM1G (protein phosphatase, Mg2+/Mn2+ dependent 1G)
- PPP2CA (protein phosphatase 2 catalytic subunit alpha)
- PPP2CB (protein phosphatase 2 catalytic subunit beta)
- PPP5C (protein phosphatase 5 catalytic subunit)
